# cholestasis

Organism: Homo sapiens
Source: Harmonizome dataset DISEASES Curated Gene-Disease Association Evidence Scores
Set type: disease
Association: gene-disease associations by integrating evidence from manual literature curation
Measurement: association by literature curation

Genes (8):
AMACR CYP7B1 ABCB11 ABCB4 SLC25A13 ATP8B1 AKR1D1 HSD3B7
